Organism: Arabidopsis thaliana
Source: Gene Ontology annotations
Aspect: molecular function
Evidence codes: IBA biological aspect of ancestor; IEA electronic annotation

Genes annotated directly (3):
- AT4G17650 (Polyketide cyclase / dehydrase and lipid transport protein): enables, IEA
- ndhD (NADH dehydrogenase subunit 4): enables, IBA
- nad4 (NADH dehydrogenase subunit 4): enables, IBA

GO term: ubiquinone binding
Binding to ubiquinone, a quinone derivative with a tail of isoprene units.
Identifier: GO:0048039
Synonyms: coenzyme Q binding
Parent terms: is a quinone binding
